Organism: Homo sapiens
Source: DisGeNET, all sources
Class: Disease or Syndrome

Score 0.1 to 0.3 (12):
- ICAM1 (intercellular adhesion molecule 1)
- ADRB2 (adrenoceptor beta 2)
- FAS (Fas cell surface death receptor)
- FASLG (Fas ligand)
- IL1B (interleukin 1 beta)
- MMP1 (matrix metallopeptidase 1)
- MUC2 (mucin 2, oligomeric mucus/gel-forming)
- PTGS1 (prostaglandin-endoperoxide synthase 1)
- PTGS2 (prostaglandin-endoperoxide synthase 2)
- CCL20 (C-C motif chemokine ligand 20)
- TNF (tumor necrosis factor)
- COL18A1 (collagen type XVIII alpha 1 chain)

Disease: Chronic left-sided ulcerative colitis
UMLS: C0375359
